PD218086
Homo sapiens, Probes & Drugs

Targets (15):
- HTR1D (5-hydroxytryptamine receptor 1D): biochemical pActivity 5.1
- HTR5A (5-hydroxytryptamine receptor 5A): biochemical pActivity 5.1
- HTR4 (5-hydroxytryptamine receptor 4): biochemical pActivity 5.1
- HTR1B (5-hydroxytryptamine receptor 1B): biochemical pActivity 5.1
- HTR2B (5-hydroxytryptamine receptor 2B): biochemical pActivity 5.1
- HTR3A (5-hydroxytryptamine receptor 3A): biochemical pActivity 5.1
- TAAR1 (trace amine associated receptor 1): cellular pActivity 5.22
- HTR2A (5-hydroxytryptamine receptor 2A): biochemical pActivity 5.1
- HTR1A (5-hydroxytryptamine receptor 1A): biochemical pActivity 5.1
- HTR5BP (5-hydroxytryptamine receptor 5B, pseudogene): biochemical pActivity 5.1
- HTR2C (5-hydroxytryptamine receptor 2C): biochemical pActivity 5.1
- HTR1F (5-hydroxytryptamine receptor 1F): biochemical pActivity 5.1
- HTR3B (5-hydroxytryptamine receptor 3B): biochemical pActivity 5.1
- HTR7 (5-hydroxytryptamine receptor 7): biochemical pActivity 5.1
- HTR6 (5-hydroxytryptamine receptor 6): biochemical pActivity 5.1
